Organism: Homo sapiens
Source: miEAA, NPInter mature

microRNAs (132):
- hsa-miR-101-3p
- hsa-miR-103a-2-5p
- hsa-miR-105-3p
- hsa-miR-1207-3p
- hsa-miR-124-3p
- hsa-miR-1252-5p
- hsa-miR-1255a
- hsa-miR-1255b-5p
- hsa-miR-1258
- hsa-miR-126-3p
- hsa-miR-1262
- hsa-miR-127-3p
- hsa-miR-1272
- hsa-miR-1279
- hsa-miR-128-3p
- hsa-miR-1286
- hsa-miR-130a-3p
- hsa-miR-130b-3p
- hsa-miR-135a-3p
- hsa-miR-137-3p
- hsa-miR-141-3p
- hsa-miR-144-3p
- hsa-miR-148a-3p
- hsa-miR-148b-3p
- hsa-miR-152-3p
- hsa-miR-15b-3p
- hsa-miR-16-1-3p
- hsa-miR-16-2-3p
- hsa-miR-181a-2-3p
- hsa-miR-183-3p
- hsa-miR-186-3p
- hsa-miR-1909-3p
- hsa-miR-191-3p
- hsa-miR-194-3p
- hsa-miR-196a-3p
- hsa-miR-19a-3p
- hsa-miR-19b-1-5p
- hsa-miR-200a-3p
- hsa-miR-203a-3p
- hsa-miR-20a-3p
- hsa-miR-2110
- hsa-miR-216a-3p
- hsa-miR-216b-5p
- hsa-miR-221-3p
- hsa-miR-224-3p
- hsa-miR-2276-3p
- hsa-miR-2277-3p
- hsa-miR-23a-3p
- hsa-miR-23b-3p
- hsa-miR-26a-2-3p
- hsa-miR-26b-3p
- hsa-miR-27a-3p
- hsa-miR-27b-3p
- hsa-miR-296-3p
- hsa-miR-301a-3p
- hsa-miR-301b-3p
- hsa-miR-302a-3p
- hsa-miR-302b-3p
- hsa-miR-302c-3p
- hsa-miR-302d-3p
- hsa-miR-302f
- hsa-miR-3120-3p
- hsa-miR-3121-3p
- hsa-miR-3128
- hsa-miR-3133
- hsa-miR-3140-3p
- hsa-miR-3143
- hsa-miR-3148
- hsa-miR-3161
- hsa-miR-320a-3p
- hsa-miR-320b
- hsa-miR-320c
- hsa-miR-320d
- hsa-miR-320e
- hsa-miR-3681-3p
- hsa-miR-370-3p
- hsa-miR-374a-3p
- hsa-miR-376c-3p
- hsa-miR-377-3p
- hsa-miR-383-5p
- hsa-miR-425-3p
- hsa-miR-4282
- hsa-miR-4286
- hsa-miR-4295
- hsa-miR-4310
- hsa-miR-433-3p
- hsa-miR-448
- hsa-miR-454-3p
- hsa-miR-466
- hsa-miR-488-3p
- hsa-miR-490-3p
- hsa-miR-496
- hsa-miR-502-3p
- hsa-miR-506-3p
- hsa-miR-513a-3p
- hsa-miR-513c-5p
- hsa-miR-514a-3p
- hsa-miR-514b-3p
- hsa-miR-518a-3p
- hsa-miR-519a-3p
- hsa-miR-519b-3p
- hsa-miR-519c-3p
- hsa-miR-520b-3p
- hsa-miR-520c-3p
- hsa-miR-520d-3p
- hsa-miR-520e-3p
- hsa-miR-522-3p
- hsa-miR-526b-3p
- hsa-miR-527
- hsa-miR-542-3p
- hsa-miR-545-3p
- hsa-miR-548m
- hsa-miR-548p
- hsa-miR-548q
- hsa-miR-548v
- hsa-miR-553
- hsa-miR-556-3p
- hsa-miR-570-3p
- hsa-miR-577
- hsa-miR-587
- hsa-miR-590-3p
- hsa-miR-606
- hsa-miR-607
- hsa-miR-628-3p
- hsa-miR-651-5p
- hsa-miR-656-3p
- hsa-miR-665
- hsa-miR-875-3p
- hsa-miR-877-3p
- hsa-miR-888-3p
- hsa-miR-93-3p
- hsa-miR-940

microRNA set: NGFRAP1
